PAK5
Homo sapiens, Harmonizome dataset Kinase Library Serine Threonine Kinome Atlas

p21 protein (Cdc42/Rac)-activated kinase 7. The protein encoded by this gene is a member of the PAK family of Ser/Thr protein kinases. PAK family members are known to be effectors of Rac/Cdc42 GTPases, which have been implicated in the regulation of cytoskeletal dynamics, proliferation, and cell survival signaling. This kinase contains a CDC42/Rac1 interactive binding (CRIB) motif, and has been shown to bind CDC42 in the presence of GTP. This kinase is predominantly expressed in brain. It is capable of promoting neurite outgrowth, and thus may play a role in neurite development. This kinase is associated with microtubule networks and induces microtubule stabilization. The subcellular localization of this kinase is tightly regulated during cell cycle progression. Alternatively spliced transcript variants encoding the same protein have been described. [provided by RefSeq, Jul 2008] (NCBI Entrez Gene Database, 57144)

Set type: kinase
Association: substrate-kinase associations from high-thorughput phosphoproteomics data
Measurement: protein phosphorylation by PSPA

Genes (100):
NUMA1 SCAF1 KMT2A OSBPL5 ZBTB44 PPP1R10 MYBPC3 MAP7D1 PKP3 TOR4A SACK1B PDE3B PDE3A TRA2A DGKZ ARHGEF26 RASSF1 CDK18 CDK13 CDK17 LARP1 KIF2C KIF23 KAT5 SACK1E
WDR81 IRAG1 CCDC120 GLI1 CCDC88C LTF LAMTOR4 GATA3 LIN9 CAPN2 CAPN1 RASAL2 SLC9A3 DMXL1 DEPDC1B SEPTIN1 MYO7B ZC3H11A PLEKHG2 SRSF2 ATR ASPHD1 PAK4 PLEKHA6 SLC8B1
SRBD1 LIMCH1 ATRX DRD2 ANKRD33B GTF3C1 PRKDC HBP1 TP53BP1 GRK7 SLC14A2 KCNN2 AEBP2 CHERP CDC42EP4 KCTD15 CARMIL2 TRAK1 CDCA2 CDCA8 ZNF337 DOCK2 RGCC NFATC2 MPIG6B
ATOSB PPP1R12B PPP1R12C EI24 RBM15B PRDX5 RASGRF1 POLR1E SHKBP1 MAP3K2 SETD2 PPP1R12A PFAS RALA RSBN1 CLK3 ZNF212 RHBDF2 KCNJ16 TESK2 NCAPH UBR5 CDC25B CDC25A MAST3
